# phosphate transport pathway

Organism: Homo sapiens
Source: Rat Genome Database Pathway Ontology annotations
Evidence codes: TAS traceable author statement

The pathway that assures the proper transport of phosphate in the body. The kidney plays a major role in the filtration and reabsorption of phosphate while bone is a principal form of storage. Several types of sodium phosphate cotransporters are involved; the role of type 2 and 3 has been established. Renal phosphate transport is under the control of parathyroid hormone (PTH) and fibroblast growth factor 23 (FGF23) signaling.

Genes annotated directly (5):
- SLC20A1 (solute carrier family 20 member 1): TAS PMID:21778753
- SLC34A1 (solute carrier family 34 member 1): TAS PMID:21778753
- SLC20A2 (solute carrier family 20 member 2): TAS PMID:21778753
- SLC34A2 (solute carrier family 34 member 2): TAS PMID:21778753
- SLC34A3 (solute carrier family 34 member 3): TAS PMID:21778753

Identifier: PW:0001183
Parent terms: is a transport pathway; part of phosphate homeostasis pathway
